monoatomic ion homeostasis
Schizosaccharomyces pombe, Gene Ontology annotations

Any process involved in the maintenance of an internal steady state of monoatomic ions within an organism or cell. Monatomic ions (also called simple ions) are ions consisting of exactly one atom.

Identifier: GO:0050801
Parent terms: is a chemical homeostasis
Child terms with annotated genes: intracellular monoatomic ion homeostasis (78); monoatomic cation homeostasis (79)
Aspect: biological process
Evidence codes: IBA biological aspect of ancestor; IEA electronic annotation

Genes annotated directly (2):
- cnb1 (calcineurin regulatory subunit B): involved in, IEA
- bor1 (HC03 family inorganic anion exchanger): involved in, IBA

Further genes annotated to more specific terms (78):
sco1, cis4, loz1, mam301, pmc1, ccc2, bxi1, SPOM_SPAC15A10.06, oct1, atm1, fra2, oxr1, zhf1, mnr2, cta4, cuf1, ppb1, vma5, pma2, SPOM_SPAC2F3.18C, pcl1, SPOM_SPBC27B12.12C, trk1, trk2, grx4,
fio1, nhe1, izh3, cao1, str3, vma4, pdt1, vma16, mmt1, zip2, bch1, SPOM_SPAC3A12.06C, sod22, cfr1, isu1, pmr1, php4, kha1, vma6, pma1, izh2, gdt1, hal4, fet4, vph1,
zrt1, gdt2, frp2, zng1, SPOM_SPBC2G5.01, zrg17, fep1, msy2, sod1, zip3, msy1, cta3, fxn1, vma13, sib2, vma2, frp1, prz1, vcx1, SPOM_SPCC1672.11C, shu1, vma8, fip1, cta5, sib1,
str2, sst1, str1
